GOBP_AMEBOIDAL_TYPE_CELL_MIGRATION
Mus musculus, MSigDB 2026.2.Mm, GO biological process

ameboidal-type cell migration

Exact source: GO:0001667

Members (255):
Amotl2, Bmpr2, Kitl, Fgf15, Sox8, Glipr2, T, Plcg2, Ager, Smo, Esyt3, Mtor, Appl1, Htr2b, Appl2, Prr5l, Hif1a, Mmp9, Tns1, Nrp2, Pdlim1, Prkce, Fermt1, Macir, Twist1,
Has1, Rab25, Acvr1, Spag6l, Anln, Lama5, Serpine1, Eppk1, Hdac6, Macf1, Ric8a, Tacr1, Sema3f, Phactr4, Vim, Lrp6, Aqp1, Mrtfa, Epb41l4b, Sema3c, Isl1, Sgpl1, Radil, Dock5, Gdnf,
Ccn3, Sdc2, Ddr2, Rab11a, Plec, Wasf2, Map4k4, Cenpv, Tmigd1, Fgfr1, Cfl1, Tgfb1, Clasp2, Nrtn, Dock1, Plcg1, Rac1, Lefty1, Sash1, Pak1, Mta2, Lrp5, Krt16, Uts2, Ppard,
Rock1, Mstn, Actr3, Ago2, Cygb, Nckap1, Akap12, Nodal, Arid5b, Smad2, Pmp22, Pip5k1a, Wdpcp, Schip1, Erbb4, Ednrb, Itgb1, Itga3, Ifng, Hbegf, Syne2, Adipor2, Ankrd11, Tbx1, Ltb4r2,
Acvr1b, Mixl1, Scrib, Adipor1, Pkn3, Pitx2, Tgfbr3, Braf, Clasp1, Mesp1, Cd63, Cln3, Mesp2, Fgf7, Pkn2, Pak3, Mmp12, Hand2, Fgf8, Timp1, Pkn1, Tsc2, Wnt5a, Tgfb2, Phox2b,
Vil1, Smurf2, Fat2, Thbs1, Cxcr4, Ilk, Acvr2b, Acvr1c, Itga2, Cap1, Pafah1b1, Srgap2, Ret, Pten, Has2, Bmp4, Pfn2, Sema3a, Epb41l5, Mcc, Arhgdib, Actn4, Dusp10, Cer1, Megf8,
Rcc2, Vegfa, Krt2, Gbx2, Insl3, Evl, Arf6, Sdc4, Il4, Daam2, Sema3d, Fer, Mmp2, Tmem201, Ppm1f, Arhgap4, Itgb4, Cxcl12, Zeb2, Tesk1, Zfand5, Coro1c, Rreb1, Enpp2, Tac1,
Folr1, Iqsec1, Iqgap1, Jun, Adam9, Bmp7, Efnb1, Tgfbr2, Gfap, Edn3, Amot, Smad4, Gab3, C1qbp, Rffl, Pax6, Kank2, Itga4, Fn1, Ythdf3, Ptpn23, Syde1, Pml, Ccr6, Dmtn,
Kit, Lamtor2, Bag4, Ctsh, Shh, Fbn2, Gpc3, Ptprg, Lrg1, Rtn4, Dab2ip, Gja1, Smad3, Pax3, Tpbg, Mapre2, Ovol2, Kank1, Acta2, Hyal2, Esyt2, Apela, Sox9, Sox10, Ptprr,
Src, Ptk2, Gna12, Crb2, Gab2, Akt1, Cdh2, Nrp1, Ednra, Tgfbr1, Itgb7, Esyt1, Marveld3, Itgb3, Ptpn11, Tacstd2, Itgb1bp1, Cdc42, Calr, Capn7, Pfn1, Fgf2, Fgf10, Slc8a1, Amotl1,
Arsb, Nanos1, Fam114a1, Sox17, Edn1
